Curated Gene Ontology annotations of one organism
Evidence codes: ISS sequence or structural similarity

complement activation, GZMK pathway (biological process, GO:0160257)
- C3 (Complement C3): involved in, ISS

complement activation, alternative pathway (biological process, GO:0006957)
- C3: involved in, ISS

complement activation, classical pathway (biological process, GO:0006958)
- C3: involved in, ISS

complement activation, lectin pathway (biological process, GO:0001867)
- C3: involved in, ISS

opsonization (biological process, GO:0008228)
- C3: involved in, ISS

antigen binding (molecular function, GO:0003823)
- C3: enables, ISS

cell surface (cellular component, GO:0009986)
- C3: located in, ISS

classical-complement-pathway C3/C5 convertase complex (cellular component, GO:0005601)
- C3: part of, ISS

extracellular region (cellular component, GO:0005576)
- C3: located in, ISS

mitochondrial inner membrane (cellular component, GO:0005743)
- MT-CYB (Cytochrome b): located in, ISS

symbiont cell surface (cellular component, GO:0106139)
- C3: is active in, ISS

Organism: Eptatretus burgeri
